Organism: Homo sapiens
Source: ChEA3 tissue library, hematopoietic
Content: genes co-expressed with the factor in samples of this tissue

Co-expressed genes (300):
RSL24D1P2, MS4A8, RP11-1113L8.7, MTND1P6, VN1R82P, SPDYE7P, CNTN4, IPO8, SMCO2, RP11-476C8.2, SNX29, NDUFAF4P3, CTD-2275D10.2, EFHC2, OR4D1, OR52V1P, CDIN1, RP11-119J18.1, UCN3, STXBP6, CTD-2542C24.2, IGBP1P4, RP11-667M19.9, AP001331.1, ATL3,
GTF2H2C_2, MTND2P32, ZNF569, ZNF558, ZNF492, PDZD8, MED12L, RP1-263J7.2, ABHD14A-ACY1, AC079807.3, RP11-252A24.2, UGT1A12P, FABP2, RPL26P35, RP11-696F10.1, AC114814.2, RP11-1081M5.3, SBF1P1, KRT18P52, KDM8, KRT18P37, LIPH, RP11-302K17.4, AKR1C4, ARMCX5,
ARFRP1, WDR43, RP5-1193P9.4, PEX12P1, KRTAP22-2, RPS4XP15, OR2T6, GRAMD4P6, RP11-210L7.1, RP11-45M22.4, ATXN2, CTD-2552B11.3, RP11-586K12.5, RP1-34B20.4, RP11-19N8.6, RP11-1081K18.1, METTL14, LRP2, RP11-457I16.4, ZNF138, SACK1G, OR51V1, COLQ, RP11-56L13.4, CCDC170,
AF196972.4, KHDC1, CTRB1, FGFR1OP2P1, RP11-313C15.2, OR2G3, DLEC1, ECHDC3, ZFP41, MAGEB4, MPP4, RP11-212J19.1, RP3-431P23.2, TCP11X3P, RP11-513D4.3, RP3-481F12.1, RP11-506B6.5, ADCYAP1, NDUFB4P11, DOCK11, SPTBN4, MED28P2, PABIR3, RP11-497H16.7, MAGEE2,
FAM166AP1, ANGPT1, RP11-51L5.1, THRSP, ZNF568, ULK4P3, RP11-467J12.3, C4orf33, RP11-231P20.2, ZBED8L, DISC1, RPL9P2, RP11-554D15.2, OR56B2, GLTP, TDRD12, TRAV33, ATP7B, TSPAN16, CYP2C9, CHRNG, NUDT12, FER1L5, A2ML1, GSTA9P,
FTLP6, MRLN, SLC7A13, RP11-537E18.1, CDH10, RP11-1021N1.1, C3orf70, UCMA, TGM6, LCA5, KBTBD3, RP11-307P22.1, CICP24, DHX35, HSPE1P16, RP11-46H11.2, ABTB2, HIGD1AP15, TBC1D21, MTAP, OSBPL7, CTD-2028E8.1, PHACTR4, CACFD1, CRYGGP,
IGLJCOR18, U91328.2, MAMLD1, KCNJ12, RP11-384B12.3, CTD-3187F8.15, TMEM130, BMS1P4, AP000687.1, IRAK1BP1, RP11-123C21.3, MROH4P, SPDYE21, ZNF431, GPR171, AMMECR1LP1, LL0XNC01-240C2.1, MAPK8IP2, USP33, OOSP1P2, LY6G6E, EYS, EXD1, TAF8, DYNC1LI1,
SPRED3, RP11-3J11.1, RP11-252A24.8, H2BW2, RP11-177N22.2, FAAHP1, ELMOD3, VWA2, GTPBP8, SLC18A1, ZNF826P, AACS, ABHD1, PLGLA, STX1B, MAB21L4, RBPMSLP, RP11-440L16.1, DCDC2, IGFBP1, PBX1, PGGT1B, ZDHHC20P2, GTF3C3, HINFP,
RP13-512J5.1, LLNLR-271C9.1, RP11-373E16.1, NME2P1, AMD1P4, MALL, AL022345.7, TRIM2, HERC2P9, CLPS, ZNF549, CTC-360J11.7, FAM217A, SRD5A2, FGGY, ARL15, RP4-620E11.5, AC011233.2, ALPP, OR7A5, RP11-429O2.1, GRAMD4P7, NOS1, CNKSR3, BEND6,
ARSK, TLR3, RP1-81D8.6, RP11-447H19.4, HTR3C, NXT1P1, AMIGO1, TFAMP2, GPR153, TRAV8-7, SLC2A3P1, RBM22P5, RP1L1, SLC44A5, GRM6, ACY1, SLC5A1, GTF2IP12, CHRNB4, KRT18P4, SLC29A4, GGT8P, OAZ3, RIPPLY2, NEBL,
GRAMD4P4, AP000654.5, AGBL4, MYH7B, DMC1, CCDC81, ATRNL1, PAEP, DNAH12, ZSCAN10, RP11-508N12.3, NKAP, ERBB2, DCBLD1, CFAP221, TNN, SYNPO2L, CCDC160, UCP3, LRRTM4, SLC67A1, ZIC1, ACSS1, IPO7P2, UGT8,
JAKMIP3, REDIC1, RP11-216F5.1, HMGN1P36, RPS3AP3, AC098614.1, RP11-241F15.3, MRPL49P1, ZNF713, RAD52, BICRA, CICP5, AC009950.1, DAZAP2P1, TMEM45B, NTRK3, RP11-768G7.1, MKRN9P, RP11-286N22.8, ANKRD30B, CA5A, DRAXIN, RP11-274B21.13, MTHFD2L, DAPK3

Transcription factor: ZBTB42 (zinc finger and BTB domain containing 42)
